Set: protein autoubiquitination
Species: Homo sapiens
Database: Harmonizome dataset GO Biological Process Annotations 2023
Description: The ubiquitination by a protein of one or more of its own amino acid residues, or residues on an identical protein. Ubiquitination occurs on the lysine residue by formation of an isopeptide crosslink. (Gene Ontology, GO_0051865)
Link: http://amigo.geneontology.org/amigo/term/GO_0051865
Set type: biological process
Association: gene-biological process associations from curated gene annotations
Measurement: association by literature curation

Genes (72):
AMFR, ASB4, BABAM2, BARD1, BFAR, BRCA1, BRCA2, CNOT4, CUL3, DDB2, DEPDC1B, DTX3L, ERCC8, ITCH, KLHL24, LOC122513141, LRSAM1, MARCHF5, MARCHF7, MDM2, NFX1, OBI1, PRKN, RAD18, RAD51,
RAG1, RNF10, RNF11, RNF112, RNF115, RNF122, RNF13, RNF141, RNF146, RNF157, RNF181, RNF183, RNF185, RNF186, RNF187, RNF19B, RNF208, RNF213, RNF220, RNF4, RNF41, RNF8, RNFT1, SH3RF1, SH3RF2,
SH3RF3, STUB1, TRAF2, TRAF6, TRIM11, TRIM13, TRIM17, TRIM21, TRIM37, TRIM52, TRIM68, TRIM71, UBE2A, UBE2B, UBE2D2, UBE2D3, UBE2T, UBE3A, UBE3D, UHRF1, UHRF2, WWP2
